Organism: Homo sapiens
Source: miEAA, GO Annotations indirect mature

microRNAs (157):
hsa-let-7b-5p, hsa-miR-1-3p, hsa-miR-101-3p, hsa-miR-106b-5p, hsa-miR-1199-5p, hsa-miR-1203, hsa-miR-1205, hsa-miR-1224-5p, hsa-miR-1255a, hsa-miR-1255b-5p, hsa-miR-125a-3p, hsa-miR-1267, hsa-miR-1279, hsa-miR-128-3p, hsa-miR-129-5p, hsa-miR-1293, hsa-miR-1301-3p, hsa-miR-155-5p, hsa-miR-17-5p, hsa-miR-186-5p, hsa-miR-18a-3p, hsa-miR-1909-3p, hsa-miR-1913, hsa-miR-1914-5p, hsa-miR-193b-3p,
hsa-miR-19a-3p, hsa-miR-19b-3p, hsa-miR-203a-5p, hsa-miR-203b-3p, hsa-miR-204-3p, hsa-miR-205-3p, hsa-miR-20a-5p, hsa-miR-20b-5p, hsa-miR-2113, hsa-miR-24-3p, hsa-miR-2681-3p, hsa-miR-30a-5p, hsa-miR-3148, hsa-miR-3153, hsa-miR-3187-3p, hsa-miR-320a-3p, hsa-miR-323a-5p, hsa-miR-324-3p, hsa-miR-330-3p, hsa-miR-331-3p, hsa-miR-34a-5p, hsa-miR-34b-3p, hsa-miR-363-5p, hsa-miR-3658, hsa-miR-3663-5p,
hsa-miR-367-5p, hsa-miR-3672, hsa-miR-375-3p, hsa-miR-376a-2-5p, hsa-miR-378a-5p, hsa-miR-3925-3p, hsa-miR-3926, hsa-miR-3973, hsa-miR-4270, hsa-miR-4273, hsa-miR-4282, hsa-miR-4423-5p, hsa-miR-4435, hsa-miR-4436b-3p, hsa-miR-4441, hsa-miR-4477a, hsa-miR-4480, hsa-miR-4483, hsa-miR-452-3p, hsa-miR-4524a-3p, hsa-miR-455-5p, hsa-miR-4632-5p, hsa-miR-4646-5p, hsa-miR-4652-3p, hsa-miR-4668-5p,
hsa-miR-4677-5p, hsa-miR-4699-3p, hsa-miR-4701-5p, hsa-miR-4707-3p, hsa-miR-4712-5p, hsa-miR-4755-3p, hsa-miR-4762-5p, hsa-miR-4793-3p, hsa-miR-4797-5p, hsa-miR-484, hsa-miR-485-5p, hsa-miR-495-3p, hsa-miR-5002-5p, hsa-miR-5007-3p, hsa-miR-5007-5p, hsa-miR-5010-3p, hsa-miR-505-5p, hsa-miR-508-5p, hsa-miR-515-5p, hsa-miR-518a-5p, hsa-miR-519d-3p, hsa-miR-519d-5p, hsa-miR-519e-5p, hsa-miR-520d-5p, hsa-miR-524-5p,
hsa-miR-527, hsa-miR-548av-3p, hsa-miR-548c-3p, hsa-miR-548g-3p, hsa-miR-548s, hsa-miR-5688, hsa-miR-5695, hsa-miR-5701, hsa-miR-588, hsa-miR-593-3p, hsa-miR-6131, hsa-miR-6132, hsa-miR-6134, hsa-miR-615-3p, hsa-miR-6501-5p, hsa-miR-6508-5p, hsa-miR-6722-3p, hsa-miR-6733-5p, hsa-miR-6735-5p, hsa-miR-6739-3p, hsa-miR-6739-5p, hsa-miR-6745, hsa-miR-6748-5p, hsa-miR-6751-3p, hsa-miR-6754-5p,
hsa-miR-6756-5p, hsa-miR-6762-5p, hsa-miR-6766-5p, hsa-miR-6769a-5p, hsa-miR-6769b-5p, hsa-miR-6790-3p, hsa-miR-6800-5p, hsa-miR-6807-5p, hsa-miR-6821-3p, hsa-miR-6827-5p, hsa-miR-6835-3p, hsa-miR-6836-5p, hsa-miR-6843-3p, hsa-miR-6845-5p, hsa-miR-6848-3p, hsa-miR-6864-3p, hsa-miR-6868-3p, hsa-miR-6879-5p, hsa-miR-6884-5p, hsa-miR-7-5p, hsa-miR-7156-5p, hsa-miR-744-3p, hsa-miR-770-5p, hsa-miR-7703, hsa-miR-7843-5p,
hsa-miR-7854-3p, hsa-miR-8055, hsa-miR-8067, hsa-miR-890, hsa-miR-93-3p, hsa-miR-93-5p, hsa-miR-96-3p

microRNA set: nuclear pore central transport channel (GO:0044613)
